Disease: congenital muscular dystrophy-dystroglycanopathy type A11
Species: Rattus norvegicus
Database: Rat Genome Database disease ontology annotations
Description: A congenital muscular dystrophy-dystroglycanopathy type A that has material basis in homozygous or compound heterozygous mutation in B3GALNT2 on 1q42.3.
Identifier: DOID:0111230
Synonyms: congenital muscular dystrophy-dystroglycanopathy with brain and eye anomalies, type A11; MDDGA11; muscular dystrophy-dystroglycanopathy (congenital with brain and eye anomalies), type A, 11; Walker-Warburg syndrome or muscle-eye-brain disease B3GALNT2-related
Parent terms: is a congenital muscular dystrophy-dystroglycanopathy type A
Evidence codes: ISO sequence orthology

Genes annotated directly (2):
- B3galnt2 (beta-1,3-N-acetylgalactosaminyltransferase 2): ISO from OMIM; ISO from ClinVar PMID:16199547
- Pms2 (PMS1 homolog 2, mismatch repair system component): ISO from ClinVar PMID:23435383
